Organism: Xenopus laevis
Source: Alliance of Genome Resources disease annotations
Evidence codes: IEA electronic annotation

Associated genes (2):
- acvr2b.L (activin A receptor type 2B L homeolog): implicated via orthology, IEA based on ACVR2B (Hsa)
- acvr2b.S (activin A receptor type 2B S homeolog): implicated via orthology, IEA based on ACVR2B (Hsa)

Further genes annotated to more specific terms (17):
cfap45.L, cfap45.S, cfap52.L, cfap52.S, cfap53.L, ciroz.L, dand5.L, dand5.S, gdf1.S, mmp21.L, mns1.L, mns1.S, nodal.L, nodal.S, pkd1l1.L, zic3.L, zic3.S

Disease: visceral heterotaxy
A physical disorder characterized by the abnormal distribution of the major visceral organs within the chest and abdomen.
Identifier: DOID:0050545
Synonyms: asplenia syndrome; asplenia syndromes; asplenia with cardiovascular anomalies; bilateral right-sidedness sequence; heterotaxia; heterotaxia syndrome
Parent terms: is a physical disorder; is a congenital heart disease; is a syndrome; is a splenic disease; is a Multiple Abnormalities
Child terms with annotated genes: visceral heterotaxy 1 (2); visceral heterotaxy 4 (2); right atrial isomerism (1); visceral heterotaxy 5 (4); Visceroatrial Heterotaxy, Autosomal Recessive (12)
